# hemochromatosis type 1

Organism: Caenorhabditis elegans
Source: Alliance of Genome Resources disease annotations
Evidence codes: IEA electronic annotation

A hemochromatosis that has material basis in homozygous or compound heterozygous mutation in the HFE gene on chromosome 6p22.

Associated genes (1):
- dbl-1 (Protein dbl-1): implicated via orthology, IEA based on BMP2 (Hsa)

Identifier: DOID:0111029
Synonyms: hereditary hemochromatosis type 1; HFE1; HFE-RELATED CONDITION; symptomatic form of classic hemochromatosis; symptomatic form of hemochromatosis type 1; symptomatic form of HFE-related hereditary hemochromatosis
Parent terms: is a hemochromatosis
